Organism: Macaca mulatta
Source: Gene Ontology annotations
Aspect: molecular function
Evidence codes: IBA biological aspect of ancestor; IEA electronic annotation

Genes annotated directly (3):
- GABBR1 (gamma-aminobutyric acid type B receptor subunit 1): enables, IBA; IEA | contributes to, IEA
- GABBR2 (gamma-aminobutyric acid type B receptor subunit 2): enables, IEA; IBA | contributes to, IEA
- GPR156: enables, IBA; IEA

GO term: G protein-coupled GABA receptor activity
Combining with the amino acid gamma-aminobutyric acid (GABA, 4-aminobutyrate) and transmitting the signal across the membrane by activating an associated G-protein; promotes the exchange of GDP for GTP on the alpha subunit of a heterotrimeric G-protein complex.
Identifier: GO:0004965
Synonyms: G-protein coupled GABA receptor activity
Parent terms: is a G protein-coupled receptor activity; is a GABA receptor activity
